WRAD complex
Homo sapiens, HGNC gene groups

SET1-family enzymes are only fully active in the context of a multi-subunit complex, which includes a protein module comprised of WDR5, RbBP5, ASH2L and DPY-30 (WRAD). These proteins bind in close proximity to the catalytic SET domain of SET1-family enzymes and stimulate H3K4 methyltransferase activity. The mechanism by which WRAD promotes catalysis involves elements of allosteric control and possibly the utilization of a second H3K4 methyltransferase active site present within WRAD itself. WRAD components also engage in physical interactions that recruit SET1-family proteins to target sites on chromatin. References: PMID:28229975, PMID:25593305, PMID:21106533, PMID:22652693.

Identifier: HGNC group 1558

Members (4):
DPY30, ASH2L, WDR5, RBBP5
